Organism: Homo sapiens
Source: Enrichr library Jensen COMPARTMENTS
Set type: proteins located in a subcellular compartment
Resource: http://compartments.jensenlab.org/

Genes (17):
- ACTB (actin beta)
- ACTL6A (actin like 6A)
- BRD8 (bromodomain containing 8)
- DMAP1 (DNA methyltransferase 1 associated protein 1)
- EP400 (E1A binding protein p400)
- EPC1 (enhancer of polycomb 1)
- EPC2 (enhancer of polycomb 2)
- ING3 (inhibitor of growth family member 3)
- KAT5 (lysine acetyltransferase 5)
- MORF4L1 (mortality factor 4 like 1)
- MORF4L2 (mortality factor 4 like 2)
- MRGBP (MRG domain binding protein)
- MSL3 (MSL complex subunit 3)
- RUVBL1 (RuvB like AAA ATPase 1)
- RUVBL2 (RuvB like AAA ATPase 2)
- TRRAP (transformation/transcription domain associated protein)
- YEATS4 (YEATS domain containing 4)

Gene list: H4/H2A histone acetyltransferase complex
